TG(18:1(11Z)/22:4(7Z,10Z,13Z,16Z)/22:6(4Z,7Z,10Z,13Z,16Z,19Z))
Homo sapiens, Harmonizome dataset HMDB Metabolites of Enzymes

Link: http://www.hmdb.ca/metabolites/HMDB49532
Set type: metabolite
Association: protein-metabolite associations by manual literature curation
Measurement: association by literature curation

Genes (34):
- LIPG (lipase G, endothelial type)
- CEL (carboxyl ester lipase)
- MOGAT1 (monoacylglycerol O-acyltransferase 1)
- PNLIP (pancreatic lipase)
- LIPA (lipase A, lysosomal acid type)
- LPL (lipoprotein lipase)
- MTTP (microsomal triglyceride transfer protein)
- PNPLA4 (patatin like domain 4, phospholipase and triacylglycerol lipase)
- MOGAT2 (monoacylglycerol O-acyltransferase 2)
- APOA5 (apolipoprotein A5)
- PNPLA3 (patatin like domain 3, 1-acylglycerol-3-phosphate O-acyltransferase)
- CES1 (carboxylesterase 1)
- APOE (apolipoprotein E)
- APOA4 (apolipoprotein A4)
- APOC3 (apolipoprotein C3)
- LIPF (lipase F, gastric type)
- CD36 (CD36 molecule (CD36 blood group))
- LIPE (lipase E, hormone sensitive type)
- PNLIPRP2 (pancreatic lipase related protein 2 (gene/pseudogene))
- P4HB (prolyl 4-hydroxylase subunit beta)
- MGLL (monoglyceride lipase)
- DGAT2 (diacylglycerol O-acyltransferase 2)
- CPT2 (carnitine palmitoyltransferase 2)
- PNLIPRP1 (pancreatic lipase related protein 1)
- CPT1A (carnitine palmitoyltransferase 1A)
- CETP (cholesteryl ester transfer protein)
- APOA1 (apolipoprotein A1)
- DGAT1 (diacylglycerol O-acyltransferase 1)
- PLB1 (phospholipase B1)
- APOB (apolipoprotein B)
- MOGAT3 (monoacylglycerol O-acyltransferase 3)
- SLC27A1 (solute carrier family 27 member 1)
- LIPC (lipase C, hepatic type)
- CPT1B (carnitine palmitoyltransferase 1B)
